Gene set: TG(20:0/18:1(11Z)/20:1(11Z))
Species: Homo sapiens
Database: Harmonizome dataset HMDB Metabolites of Enzymes
Link: http://www.hmdb.ca/metabolites/HMDB45718
Set type: metabolite
Association: protein-metabolite associations by manual literature curation
Measurement: association by literature curation

Genes (34):
PNLIP LIPF P4HB LIPA MOGAT1 CPT1A DGAT1 CPT2 DGAT2 PNPLA4 LIPE APOB CETP PNPLA3 PLB1 LIPG SLC27A1 MOGAT3 PNLIPRP1 CEL APOA4 LPL APOA5 APOC3 CES1
PNLIPRP2 MGLL CD36 LIPC CPT1B APOE APOA1 MTTP MOGAT2
